Organism: Bos taurus
Source: Gene Ontology annotations
Aspect: molecular function
Evidence codes: IEA electronic annotation

Genes annotated directly (1):
- TRMT5 (tRNA methyltransferase 5): enables, IEA

GO term: tRNA (guanine(37)-N1)-methyltransferase activity
Catalysis of the reaction: S-adenosyl-L-methionine + guanine(37) in tRNA = N(1)-methylguanine(37) in tRNA + S-adenosyl-L-homocysteine.
Identifier: GO:0052906
Synonyms: tRNA (guanine(37)-N(1))-methyltransferase activity; tRNA (guanosine(37)-N(1))-methyltransferase activity; tRNA (guanosine(37)-N1-)-methyltransferase activity
Parent terms: is a tRNA (guanine) methyltransferase activity
